Pathway: Myometrial relaxation and contraction pathways
Species: Rattus norvegicus
Database: Wikipathways, Enrichment Map gene sets
Identifier: WP140

Genes (122):
Prkar2b, Gng13, Ywhaq, Gsto1, Prkar1a, Rgs7, Prkca, Crcp, Gnaq, Myl2, Pkib, Rgs2, Rgs4, Rgs19, Ywhae, Rgs3, Ywhag, Atf2, Gnb1, Gngt1, Oxt, Adcy4, Camk2a, Adcy3, Igfbp3,
Arrb1, Gng2, Nfkb1, Prkcq, Ywhab, Rgs1, Gng7, Actc1, Gja1, Prkcg, Plcg2, Gng3, Rgs16, Rgs14, Prkd1, Gng8, Ets2, Rgs5, Crh, Gnb4, Camk2b, Camk2d, Crhr1, Camk2g, Plcb3,
Grk5, Rxfp2, Rgs9, Ramp3, Ryr1, Atf5, Atp2a2, Grk6, Guca2a, Ywhah, Actg1, Il1b, Atf6b, Prkch, Nos1, Ackr5, Adcy9, Rln1, Gabpa, Prkcd, Rxfp1, Pde4b, Dgkz, Vkorc1l1, Itpr3,
Rgs10, Igfbp4, Rgs6, Acta1, Adm, Calca, Itpr1, Adcy5, Pde4d, Fos, Igfbp1, Prkacb, Oxtr, Gucy1a1, Actb, Creb3, Lpar1, Pkia, Rgs17, Myl4, Mylk2, Corin, Adcy2, Grk4, Il6,
Arrb2, Atp2a3, Adcy1, Prkce, Prkar1b, Adcy7, Gng12, Atf3, Ryr2, Jun, Prkcb, Gnb3, Nos3, Maff, Gnb2, Slc8a1, Pkig, Rgs20, Plcg1, Guca2b, Cald1, Prkcz
